Arofyllin
Homo sapiens, DSigDB

Evidence: Therapeutic Target Database

Inhibitor (4):
PDE4A, PDE4D, PDE4B, PDE4C

Drug s (4):
- PDE4A (phosphodiesterase 4A)
- PDE4D (phosphodiesterase 4D)
- PDE4B (phosphodiesterase 4B)
- PDE4C (phosphodiesterase 4C)
